Osr2 (odd-skipped related 2)
Mus musculus, DoRothEA, low-confidence levels D and E

Confidence scale: A (highest, curated) to E (lowest, predicted from motifs or co-expression)

Confidence E, positive mode of regulation (512):
1700003E16Rik, Aadacl2, Abca9, Abcb5, Abcc2, Abcg3, Abi3bp, Acp4, Actc1, Actg2, Adad2, Adam33, Adamts10, Adamts5, Adamtsl1, Add3, Adgra2, Adgrd1, Adh1, Adipoq, Adra2c, Agtr1a, Agtr1b, Aldh3b1, Angpt1,
Angpt4, Angptl1, Ankmy2, Aox1, Apcdd1, Aplp2, Apob, Apod, Ar, Arhgap28, Arhgef25, Arhgef40, Arhgef6, Arid1a, Asb13, Astn2, Atxn2, AU040320, Axl, B4galnt4, Bace1, Bach2, Bcat1, Bhmt2, Bicdl1,
Bmp4, Bnc2, Boc, Bpgm, Bri3bp, Bzw2, C1qtnf7, C1s1, C1s2, C7, Cacna2d4, Cadm3, Calhm2, Calhm5, Calm1, Caln1, Camk2g, Camsap1, Capn6, Carmil1, Cbs, Ccn5, Ccnd3, Cd248, Cd34,
Cd93, Cdc42ep5, Cdh1, Cdh20, Cdkl5, Cfap161, Cfap276, Cfd, Chst14, Chst7, Cidec, Cilp, Ciz1, Cldn11, Clic4, Clstn2, Cnksr2, Cnn3, Cnot12, Cnrip1, Cntfr, Col14a1, Col16a1, Col1a1, Col1a2,
Col3a1, Col5a1, Col5a2, Col6a1, Col6a2, Col6a3, Colgalt1, Comp, Coro6, Cp, Cpa3, Cpa6, Cpeb1, Cpvl, Crim1, Cript, Crispld2, Crlf1, Crtap, Csgalnact1, Cspg4, Cthrc1, Ctsk, Cybrd1, Cyp4a10,
Cyp4a30b, Cyp4a31, Cyp4a32, Cyp4x1, Cyrib, D430019H16Rik, Dab1, Dclk1, Dcn, Ddr2, Disp2, Dlx6, Dnm1, Dpt, Dse, Ebf1, Ebf2, Ebf4, Efemp1, Efhd1, Efna2, Egfr, Eid2b, Elapor1, Eln,
Emp1, Emx2, En1, Ep400, Epha4, Ern1, Etnk2, Eya2, F10, F3, Fabp4, Fam120c, Fam162b, Fam174c, Fam180a, Fbln1, Fbln2, Fbln5, Fbln7, Fbn1, Fbxo11, Fcgrt, Fez1, Fgf10, Fgfr1,
Fhl5, Fibin, Fkbp11, Fmo1, Fndc10, Folr2, Foxg1, Fryl, Fstl1, Fuca2, Fzd4, Galnt15, Gas1, Gas6, Gask1a, Gata2, Gdf10, Gdf6, Gfra4, Ggt5, Glis1, Glmp, Glt8d2, Gpbar1, Gpc3,
Gpr158, Gpr17, Gpx3, Gpx8, Grid1, Grik5, Haao, Hdac2, Hgfac, Hif3a, Hipk3, Hmcn2, Hrct1, Hspa12b, Hspb2, Hspb6, Htra1, Htt, Igdcc4, Igf1, Igfbp5, Igfbp6, Igfbp7, Igfbpl1, Igsf10,
Il16, Il17d, Iqgap1, Irs2, Irx6, Islr, Ism1, Itga3, Kazald1, Kcnip3, Kcnk12, Kcnn2, Kcnq3, Kcns2, Klf4, Klhl14, Ksr2, Ktn1, Lama2, Lcn10, Lcn6, Lgi1, Lgi2, Lgi4, Lgr5,
Lhcgr, Lhfp, Limd1, Lmo2, Lmo3, Lmod1, Lox, Loxl4, Lpar1, Lrp1, Lrp5, Lrp8, Lrrn3, Lrrn4cl, Lsamp, Ltbp4, Lvrn, Lypd3, Lyve1, Maf, Mamdc2, Man2b2, Map1a, Map1b, Map3k12,
Marveld1, Masp1, Matn3, Mchr1, Med15, Medag, Meis1, Meis3, Mfap4, Mfap5, Mfge8, Mgp, Mgst1, Mlec, Mllt3, Mlxip, Mmel1, Mmp14, Mmp17, Mmp2, Mmp24, Mmp25, Mmrn1, Mn1, Mprip,
Mrc1, Ms4a6b, Ms4a6c, Ms4a6d, Msl1, Msx1, Mxra8, Myoc, Myocd, N4bp2l1, Naaa, Nap1l3, Nbea, Nbl1, Ndp, Negr1, Neurl2, Nexmif, Nfat5, Nfatc4, Nid1, Nipal2, Nkd1, Nmu, Nol4l,
Nova1, Nppb, Npr1, Nr2f2, Nrg3, Nsmaf, Ntf3, Ntn1, Ntrk3, Nudt4, Nufip2, Ogn, Olfm2, Olfml1, Olfml3, Omd, Osr1, Otub1, P2rx2, Pakap, Palm, Papss2, Pcsk9, Pde4d, Pde5a,
Pde7b, Pdgfd, Pdgfrb, Pdgfrl, Pdk3, Pdzrn3, Pgap6, Pgf, Pi16, Pid1, Pigf, Pigp, Pim1, Pkd2l2, Pkhd1, Pkhd1l1, Pla2g2a, Pla2g5, Plac9, Plbd1, Plekhg4, Plpp3, Pltp, Plxna4, Plxnd1,
Pmp22, Pnmt, Podn, Podnl1, Podxl2, Pou3f3, Pou4f1, Pparg, Ppl, Prelp, Prkd1, Prss36, Prune2, Psrc1, Ptgds, Ptges, Ptgis, Pth1r, Pth2, Qprt, Ramp2, Rasd1, Rbm39, Reck, Rergl,
Rgs22, Rims1, Ripor3, Rnase1, Rnf112, Rnf215, Rnf220, Rps6ka3, Rspo3, Runx2, Scara5, Scarf2, Scfd1, Scn1b, Scube1, Scube2, Sdc3, Sema6d, Septin11, Serpinb8, Serpinf1, Serping1, Setd1b, Sfrp1, Sfrp2,
Sftpb, Sgca, Sh3pxd2b, She, Shisa3, Siglec1, Siglece, Six5, Slc13a2, Slc16a11, Slc17a7, Slc1a7, Slc27a5, Slc45a1, Slc66a3, Slc7a11, Smoc1, Sned1, Sorcs2, Sox13, Spock1, Spon2, Sptb, Srpx, Ssc5d,
St6galnac5, St8sia6, Stc1, Strc, Stxbp2, Stxbp6, Susd5, Svep1, Sytl4, Tab1, Tamalin, Tbx18, Tceal1, Tcf21, Tcf4, Tcn2, Tent4b, Tff3, Thap2, Thbs2, Tle1, Tmc2, Tmem119, Tmem130, Tmem132c,
Tmem145, Tmem200b, Tmem239, Tmem28, Tmem35a, Tmem59l, Tnfsf9, Tns2, Tprg1, Tpst1, Trarg1, Treml2, Trhde, Trhr, Trim50, Tsc22d3, Tshz2, Tsku, Tspan8, Ttc3, Ttc7, Tub, Twist2, Txndc5, Ubtf,
Usp7, Vasn, Vegfd, Vgll3, Vim, Vit, Vmo1, Vwce, Xkr4, Xpnpep2, Zfp385b, Zfta
